microRNA set: inhibitory G protein-coupled receptor phosphorylation (GO:0002030)
Species: Mus musculus
Database: miEAA, GO Annotations indirect mature

microRNAs (2):
mmu-miR-122-5p, mmu-miR-136-5p
